Organism: Saccharomyces cerevisiae S288C
Source: Saccharomyces Genome Database phenotype annotations

Genes whose perturbation gives this phenotype (1):
- RIO1 (protein kinase RIO1): repressible, classical genetics, galactose induction of the TEV protease causes cleavage and subsequent nuclear depletion of Rio1p; r PMID:25851096

Phenotype: protein/peptide distribution: abnormal (galactose)
Parent terms: is a protein/peptide distribution: abnormal
